ZNF799 (zinc finger protein 799)
Homo sapiens, ChEA3 tissue library, other lower GI

Content: genes co-expressed with the factor in samples of this tissue

Co-expressed genes (300):
DCAF17, IFT80, ZNF443, ZNF107, CHORDC1, TAS2R20, EFCAB7, RBM41, ALG6, CTD-2561J22.2, ZKSCAN1, AACSP1, POLI, ZNF197, MFAP3L, SFPQ, CARF, GTPBP10, RP3-382I10.7, PAN3, EMC2, ZNF253, ORC2, PEX3, WDSUB1,
ERI2, HAUS3, PIGA, CERT1, ZFP2, AC007000.10, MYSM1, ZNF680, B3GALNT1, GEN1, GTF2H2C_2, CCDC82, DDX6, CBR4, FAM76B, TRAPPC6B, TLCD4-RWDD3, ZNF763, CLHC1, ZNF117, THOC1, FNBP1L, ZNF654, STAM2, RP3-468K18.6,
RP11-64D22.1, SEPTIN14, DYNLT2, CTD-2623N2.3, ZBED8, RP13-210D15.8, ZNF572, SREK1, ZNF180, SOCS4, MIS12, ZFYVE16, ALG10B, RP11-632K20.7, BNIP3P17, TRIM60P18, AC008914.1, SMC5, OTUD6B, DDHD2, TTC14, RBAK, MIER1, NAPB, PCMTD1,
SCAF11, ZNF326, UFM1, ZNF702P, PDE6C, TMEM123, MTX3, N4BP2L2, RP11-724O16.1, PRPF40A, CTC-493P15.2, RP4-800G7.3, THUMPD1, FOXD4L5, TRNT1, MTERF3, ETAA1, VN1R83P, TRMT13, SLC33A1, ZRANB2, RP11-192M23.1, EED, RP11-488L18.4, CTD-2062F14.2,
KLHL28, ZNF10, GNPDA2, ZNF37BP, BCLAF1, MICU2, GOLGA8J, KPNA3, SPRY3, ODR4, AC026348.1, SLC25A36, RP11-526D8.11, STXBP3, ZNF182, CCNC, RP11-397J20.1, ADAT2, SLC68A2P, CCNT2, NXT2, AEBP2, ZNF816-ZNF321P, RP11-474D14.2, CTAGE7P,
CUL5, SRSF10, GPBP1, INTS2, PHF6, ZNF770, MRE11, CHIC1, NOXRED1, RP11-562I5.1, FGFR1OP2, SMC6, TIGD7, ZBTB26, CALM2P2, SLC25A40, PPM1B, ZNF17, CATSPERE, EFCAB13, YAP1, IGIP, RP11-110I1.5, FAM199X, RASA2,
HNRNPU, OXR1, GPR180, ZNF721, FCF1P2, SAMD3, NUFIP2, SPCS3, CBFB, ZNF441, TRAPPC13, RFX3, POT1, GTF2A1, DMRTA1, PRPF39, RBBP4, RP11-797H7.1, GXYLT1, MRPL42, DPY19L2P1, TASOR, ZBTB6, AL354822.1, RUFY2,
AC069282.6, FMR1, RBM26, RP11-382D8.3, RANBP6, ENPP5, ZNF595, LRRC39, DHX36, SNX14, ZNF709, APPL1, TRMT9B, RP11-814E24.3, AC008746.5, THOC2, PP2D1, FBXO11, CLK4, TMEM167B, ARL13A, ZDHHC17, DENR, OSTCP1, RP11-258C19.4,
PURB, TYW5, ELOCP19, FAM13B, LARP4, SLC22A16, RPE, IKZF5, RP11-536L3.4, SNRNP48, SYNCRIP, UBN2, NSD3, LRRC70, EIF4E, RP11-517P14.7, CNOT7, CTD-2331H12.5, SS18L1, TAS2R14, ZNF92, TCAIM, CCT6A3P, GLMN, UBXN7,
CNTN3, CEP85L, ZNF780B, CCNJ, CARNMT1, TIA1, CTA-246H3.11, ARL6, ZCCHC4, RP11-30L15.4, YWHAZP4, BMI1, YIPF6, ZNF700, MIOS, MBTD1, ZNF670, UBE2E1, LONRF1, ZBTB33, FRRS1, TMEM33, PAIP1P1, ZNF833P, FSD1L,
TRIM33, CMTM6, EIF4EP1, G2E3, ARFIP1, RCHY1, BNIP3P26, PTGES3P2, PRKAA2, ZNF726, RP11-562I5.2, KLHL7, ZBTB1, PARPBP, TBC1D15, MOB1B, UBA5, RP11-611L7.2, LRGUK, WDR5B, ERVFRD-3, PNISR, HAT1, TVP23B, GOLT1B,
KTN1, DPY19L1P1, ZNF24, CGGBP1, UBE2K, UBE2Q2, ANGEL2, MSANTD2, GMFB, NR2C1, ZNF354C, PCMTD2, SPATA2P1, BNIP3P39, RAD17, RBM45, TAF13, DNAJB14, WDR35, PPM1L, METTL4, CDH12P2, RP11-255H23.5, FPGT, PAPOLA
